MORN2 (Homo sapiens): relations recorded in curated interaction databases

MORN2 interacts with C8orf74 (IntAct/BioGRID) [PMID 26186194, 28514442, 33961781]; CCDC120 (IntAct/BioGRID) [PMID 28514442, 33961781]; GORASP2 (IntAct/BioGRID) [PMID 25416956]; MPP3 (IntAct/HPRD) [PMID 16169070]; RSPH1 (IntAct) [PMID 35914814].